# PMC8335898-12864 2021 7904 MOESM11 ESM.xlsx-up Fts Vs Fs-Unnamed 13

Organism: Homo sapiens
Source: Enrichr library Rummagene signatures
Set type: gene sets mined from supplementary tables of open-access papers
Resource: https://rummagene.com/

Labelled up (10):
- AKT2 (AKT serine/threonine kinase 2)
- BAG6 (BAG cochaperone 6)
- CARTPT (CART prepropeptide)
- DESI1 (desumoylating isopeptidase 1)
- HMOX1 (heme oxygenase 1)
- NEURL1 (neuralized E3 ubiquitin protein ligase 1)
- ODF1 (outer dense fiber of sperm tails 1)
- PAQR7 (progestin and adipoQ receptor family member 7)
- PRPH (peripherin)
- SFTPC (surfactant protein C)

Study: PMC8335898
